seminal vesicle epithelium development
Mus musculus, Gene Ontology annotations

The progression of the seminal vesicle epithelium over time, from its formation to the mature structure.

Identifier: GO:0061108
Parent terms: is a developmental process involved in reproduction; is a tube development; is a epithelium development; part of seminal vesicle development
Aspect: biological process
Evidence codes: IMP mutant phenotype

Genes annotated directly (1):
- Serpine2 (serine (or cysteine) peptidase inhibitor, clade E, member 2): acts upstream of or within, IMP (results in development of epithelium of seminal vesicle) PMID:11248026
